Phenotype: Abnormal palmar dermatoglyphics
Species: Homo sapiens
Database: Human Phenotype Ontology gene annotations
Description: An abnormality of the dermatoglyphs, i.e., an abnormality of the patterns of ridges of the skin of palm of hand.
Identifier: HP:0001018
Parent terms: is a Abnormal dermatoglyphics; is a Abnormal skin morphology of the palm
Child terms with annotated genes: High axial triradius (2); Abnormal palmar crease morphology (288)

Genes with this phenotype in their diseases (4):
- TYMS (thymidylate synthetase): digenic dyskeratosis congenita (OMIM:620040, 1/10)
- NAA10 (N-alpha-acetyltransferase 10, NatA catalytic subunit): microphthalmia, syndromic 1 (OMIM:309800)
- BCOR (BCL6 corepressor): microphthalmia, syndromic 1 (OMIM:309800)
- CHD7 (chromodomain helicase DNA binding protein 7): CHARGE syndrome (OMIM:214800)

Further genes annotated to more specific terms (288):
ADAMTSL1, ADNP, AFF3, AHDC1, AIP, ALDH6A1, ANKRD11, APC, ARID1B, ARID2, ARL3, ASXL1, ASXL2, ASXL3, ATP6V0A2, ATP6V1A, ATP6V1B2, ATR, AUTS2, B3GLCT, B4GALT7, BCL11A, BHLHA9, BICD2, BMP4,
BMPR1B, BRAF, BRD4, BRF1, CCBE1, CCNQ, CCT3, CD96, CDC42BPB, CDK10, CDK19, CEP55, CEP57, CHST14, CHST3, CILK1, CKAP2L, CLCN7, COG1, COX14, COX7B, CPLX1, CREBBP, CRNKL1, CSGALNACT1,
CSNK2A1, CTBP1, CTCF, DDX11, DEPDC5, DHX30, DIS3L2, DLK1, DLX4, DMRT2, DOCK6, DOK7, DPAGT1, DPH1, DPH2, DPYD, DSE, EBF3, EHMT1, EP300, ESCO2, EXT1, EXTL3, FAM177A1, FBXO11,
FBXO28, FEM1B, FGD1, FGF9, FGFR2, FGFR3, FGFRL1, FIG4, FILIP1, FLNA, FOXP1, G6PC3, GDF5, GDF6, GJA5, GJA8, GLDN, GLE1, GLYCTK, GNB2, GON4L, GPR101, GRIN1, GTF3C3, H3-3A,
H4C9, HCCS, HDAC4, HDAC8, HNRNPK, HRAS, HYAL2, IFT122, IFT43, IFT57, IGF1, ITCH, JARID2, KAT6B, KATNB1, KCNH1, KCNK9, KCNN3, KDM4B, KDM6A, KDM6B, KIF21A, KMT2D, KRAS, LETM1,
LIFR, LMX1B, LONP1, LTBP1, LTBP4, MAGEL2, MAP1B, MAP2K1, MAP2K2, MAP3K7, MAU2, MCTP2, MED12, MED25, MEF2C, MEG3, MEGF8, MSL3, MTFMT, MTOR, MTX2, MUSK, MYH3, MYOD1, NAA20,
NALCN, NBAS, NDUFB11, NECTIN1, NEXMIF, NGLY1, NIPBL, NOG, NSD1, NSD2, NSDHL, NUP107, NUP188, NUP88, NXN, OTUD5, PACS1, PDHA1, PEPD, PEX1, PEX10, PEX11B, PEX12, PEX13, PEX14,
PEX16, PEX19, PEX2, PEX26, PEX3, PEX5, PEX6, PGM2L1, PIEZO2, PIGA, PIGS, PKDCC, PLAA, PLOD3, PNPLA6, POLR1A, POLRMT, PPP2CA, PPP2R3C, PPP3CA, PRR12, PTPRF, PUF60, RAB11B, RAD21,
RAPSN, RBM10, REL, RERE, RFC4, RIN2, RIPK4, RNU4-2, RNU4ATAC, RNU5B-1, ROR2, RPL10, RPS23, RPS6KA3, RTL1, SEPSECS, SET, SETBP1, SHOC2, SLC18A3, SLC25A12, SLC25A24, SLC39A13, SMAD2, SMARCA2,
SMARCAD1, SMC1A, SMC3, SMC5, SMOC1, SMPD4, SMS, SPECC1L, SPOUT1, SPRED2, SPRTN, SPTBN1, STAG1, STXBP1, TAF4, TAF6, TASP1, TBCK, TBL1XR1, TBX4, TBX5, TCF12, TCF4, TELO2, TFAP2A,
TGDS, THOC2, TM2D3, TMEM147, TNNI2, TNNT3, TOE1, TOP2B, TPM2, TRIM37, TRIM8, TRIO, TRPS1, TSEN15, TSEN2, TSEN34, TSEN54, TUBA1A, TWIST1, UBE3B, UBR1, UBR7, UFC1, VAC14, VPS13B,
VPS33A, VPS51, WAC, WDR37, WDR83OS, WHCR, XPO1, XYLT1, YY1, ZFX, ZMYM2, ZNF292, ZNF462
